GO term: positive regulation of renin secretion into blood stream
Species: Sus scrofa
Database: Gene Ontology annotations
Description: Any process that activates or increases the frequency, rate or extent of renin secretion into blood stream.
Identifier: GO:1900135
Synonyms: positive regulation of renin release into blood stream; up regulation of renin release into blood stream; up regulation of renin secretion into blood stream; up-regulation of renin release into blood stream; up-regulation of renin secretion into blood stream; upregulation of renin release into blood stream
Parent terms: is a positive regulation of protein secretion; is a regulation of renin secretion into blood stream
Regulates: positively regulates renin secretion into blood stream
Aspect: biological process
Evidence codes: IEA electronic annotation; ISS sequence or structural similarity

Genes annotated directly (2):
- F2RL1 (F2R like trypsin receptor 1): involved in, ISS; IEA
- OR51E2: involved in, IEA
